Organism: Homo sapiens
Source: Harmonizome dataset NURSA Protein-Protein Interactions
Set type: interacting protein
Association: protein-protein associations by co-occurrence of proteins in complexes recovered using IP-MS
Measurement: protein complex by immuno-precipitation followed by mass spectrometry

Genes (4):
CUL1, SKP2, GSTP1, CDK5

Gene set: SKP1
S-phase kinase-associated protein 1. This gene encodes a component of SCF complexes, which are composed of this protein, cullin 1, a ring-box protein, and one member of the F-box family of proteins. This protein binds directly to the F-box motif found in F-box proteins. SCF complexes are involved in the regulated ubiquitination of specific protein substrates, which targets them for degradation by the proteosome. Specific F-box proteins recognize different target protein(s), and many specific SCF substrates have been identified including regulators of cell cycle progression and development. Studies have also characterized the protein as an RNA polymerase II elongation factor. Alternative splicing of this gene results in two transcript variants. A related pseudogene has been identified on chromosome 7. [provided by RefSeq, Jul 2008] (NCBI Entrez Gene Database, 6500)
Link: http://www.ncbi.nlm.nih.gov/gene/6500
